nuclear microtubule (GO:0005880)
Homo sapiens, miEAA, GO Annotations indirect mature

microRNAs (35):
- hsa-miR-106a-5p
- hsa-miR-548ah-5p
- hsa-miR-520b-3p
- hsa-miR-302b-3p
- hsa-miR-20b-5p
- hsa-miR-1297
- hsa-miR-142-5p
- hsa-miR-410-3p
- hsa-miR-26b-5p
- hsa-miR-340-5p
- hsa-miR-222-3p
- hsa-miR-4465
- hsa-miR-520c-3p
- hsa-miR-26a-5p
- hsa-miR-193b-3p
- hsa-miR-302c-3p
- hsa-miR-520d-3p
- hsa-miR-5697
- hsa-miR-20a-5p
- hsa-miR-7158-5p
- hsa-miR-302a-3p
- hsa-miR-520e-3p
- hsa-miR-302d-3p
- hsa-miR-106b-5p
- hsa-miR-3609
- hsa-miR-372-3p
- hsa-miR-373-3p
- hsa-miR-5590-3p
- hsa-miR-519d-3p
- hsa-miR-93-5p
- hsa-miR-17-5p
- hsa-miR-520a-3p
- hsa-miR-4796-3p
- hsa-miR-526b-3p
- hsa-miR-302e
